Organism: Schizosaccharomyces pombe
Source: Gene Ontology annotations
Aspect: molecular function
Evidence codes: IEA electronic annotation; ISO sequence orthology

Genes annotated directly (1):
- cdh1 (SSU rRNA dimethylase): enables, IEA; ISO (part of maturation of SSU-rRNA from tricistronic rRNA transcript (SSU-rRNA, 5.8S rRNA, LSU-rRNA))

GO term: 18S rRNA (adenine(1779)-N(6)/adenine(1780)-N(6))-dimethyltransferase activity
Catalysis of the reaction: 4 S-adenosyl-L-methionine + adenine(1779)/adenine(1780) in 18S rRNA = 4 S-adenosyl-L-homocysteine + N(6)-dimethyladenine(1779)/N(6)-dimethyladenine(1780) in 18S rRNA.
Identifier: GO:0052909
Parent terms: is a rRNA (adenine-N6,N6-)-dimethyltransferase activity
